Phenotype: fat associated body size increased
Species: Caenorhabditis elegans
Database: WormBase phenotype annotations
Description: Animals exhibit an increase in the size of fat containing organelles compared to control. In C. elegans this can be assayed by BODIPY 493/503 staining.
Identifier: WBPhenotype:0001902
Parent terms: is a fat associated bodies variant

Genes whose perturbation gives this phenotype (11):
- let-767 (Very-long-chain 3-oxooacyl-coA reductase let-767): (RNAi) WBPaper00042257
- sams-1 (putative S-adenosylmethionine synthase 1): (allele) WBPaper00044822; (RNAi) WBPaper00042257
- daf-2 (Insulin-like receptor subunit beta;Protein kinase domain-containing protein;receptor protein-tyrosine kinase): (allele) WBPaper00046981
- mboa-7 (Membrane-bound acylglycerophosphatidylinositol O-acyltransferase mboa-7): (RNAi) WBPaper00042257
- acox-1.2 (Acyl-coenzyme A oxidase acox-1.2): (RNAi) WBPaper00034742
- plin-1 (Perilipin-1 homolog): (RNAi) WBPaper00048536
- atgl-1 (PNPLA domain-containing protein;Patatin-like phospholipase domain-containing protein atgl-1): (RNAi) WBPaper00042257
- mthf-1 (putative methylenetetrahydrofolate reductase (NADPH)): (RNAi) WBPaper00054627
- klf-3 (Kruppel-like factor 3): (allele) WBPaper00039810
- dhs-16 (3beta-hydroxysteroid dehydrogenase dhs-16): (RNAi) WBPaper00042257
- F54H5.11 (ncRNA): (allele) WBPaper00039810
